Set: megakaryocyte - Respiratory System
Species: Homo sapiens
Database: Enrichr library HuBMAP ASCTplusB augmented 2022
Set type: marker genes of a cell type
Resource: https://hubmapconsortium.github.io/ccf-asct-reporter/

Genes (101):
ABTB1 ACCS ACRBP AGBL5 AGPAT1 AIG1 AKAP19 ALOX12 ASRGL1 ATP6V0A1 C12orf76 C2orf68 CCDC57 CLMN CMTM5 COQ4 CTDSP1 CTNS DDX11L10 DENND6B DGKD DIPK1B DMAC2L DMTN DRC8
EGFL7 EPHX2 EPS15L1 ESAM FRMD3 GFI1B GNAZ GP1BA GP6 GP9 GRTP1 ITGA2B KANSL3 KCNQ4 LGALSL LIMS1 LMTK1 LY6G6F MAN2A2 MAP4K2 MARCHF2 MEPCE METTL22 MFAP3L MIGA2
MINDY1 MIR1199 MLXIP MPIG6B MPST MYOM1 NFE2 NIPSNAP3B NRGN NT5M OSBP2 OVOS2P PARVB PF4 PITPNM2 PKIG PLEKHA8P1 PNKD PRUNE1 PTGES3L PTPN18 RAB6B RP11-726G1.1 RUFY1 SBSPON
SEC14L5 SECISBP2 SEPTIN4 SLC27A5 SLC50A1 SMIM5 ST3GAL3 STARD8 SUOX TANGO2 TBXA2R TMCC2 TMEM185A TMEM39B TMEM91 TRAPPC9 TSPAN33 TUBA8 TUBB1 WASH6P WBP2 WDR13 WHAMMP2 WHAMMP3 WHR1
ZGLP1
